Curated Gene Ontology annotations of one organism
Evidence codes: ISS sequence or structural similarity

mitochondrial inner membrane (cellular component, GO:0005743)
- MT-CYB (Cytochrome b): located in, ISS

Organism: Redunca redunca
